Organism: Homo sapiens
Source: DGIdb

Targets (5):
- EHMT2 (euchromatic histone lysine methyltransferase 2): DTC
- TRPC5 (transient receptor potential cation channel subfamily C member 5): DTC
- MAPT (microtubule associated protein tau): DTC
- KDM4A (lysine demethylase 4A): DTC
- BAZ2B (bromodomain adjacent to zinc finger domain 2B): DTC

Compound: 3-MORPHOLINOSYDNONIMINE HCL
